SEM
Homo sapiens, Enrichr library DepMap WG CRISPR Screens Broad CellLines 2019

Set type: genes whose CRISPR knockout reduces the fitness of a cancer cell line
Resource: https://depmap.org/

Genes (417):
ABCG1 ABT1 ACACA ACAD9 ADAM10 AGPS AHCYL1 AJM1 ALAS1 AMD1 ANKRD17 ANKRD52 AP1M1 APC ARF1 ARID5A ATP1B3 ATP5F1A ATP5MC1 ATP5MG ATP6V0A2 BCL2 BLTP2 BOLA3 BRD1
BRD2 BRIP1 BRMS1 BRPF1 BTAF1 BTG1 C11orf71 C12orf56 C18orf32 C19orf25 CAB39 CAD CALML5 CAMLG CARS2 CBFB CCDC47 CCDC6 CCND3 CD2BP2 CDC25A CDCA3 CDK12 CDK13 CDRT15P3
CEP152 CEP55 CERS2 CHCHD3 CHTOP CLCC1 CLK2 COG6 COG7 COP1 COQ5 COQ6 COQ7 COX10 COX11 COX4I1 COXFA4 CPAP CPE CSDE1 CSK CSNK2A1 CTBP2 DARS2 DAXX
DAZAP1 DCPS DDX19B DET1 DHX38 DIDO1 DLD DLST DNAJB11 DNMT1 DPF2 DPPA3 DPPA5 DPY30 EBF1 EED EEIG2 EIF3J ELL3 ELOVL1 ELP4 EMC2 EMC8 EML2-AS1 EP300
EXOC2 EXTL1 FAAP100 FAAP20 FAM229A FANCA FANCC FANCE FANCF FANCG FANCI FANCL FANCM FBXO42 FBXW11 FDX1 FIBP FIS1 FKBP1A FLII FLT3 FLVCR1 FOXL2 GAB2 GADD45GIP1
GCSH GFPT1 GFPT2 GIGYF2 GLRX3 GNG5 GNPNAT1 GON4L GOT2 GPATCH8 GSTM3 GTF2H2 GTF2I GTF3C3 GTSE1 H2AC14 H2BC10 H2BC15 H2BC18 H3-3B H3C3 H3C8 HAPLN2 HES7 HIF1AN
HMBS HMGCL HNRNPA1 HNRNPA1L2 HOXD11 HS6ST1 HTT IBA57 ID3 IFNLR1 IMPDH1 INTS12 IPPK IREB2 IRF2 IRF2BP2 IRS2 JMJD1C KAT7 KCNC1 KCTD10 KDSR KIF20A KLF1 KLHL40
KMT2A KMT2D KNTC1 KPNA4 KRAS KRT17 KRT6A KRT81 KRTAP10-1 KRTAP5-9 LAMTOR1 LEO1 LGALS14 LIAS LIG1 LIN54 LIPT1 LPAR5 LSM10 LTB4R2 MAP3K20 MARCHF5 MARCHF6 MBNL1 MCAT
MEAF6 MECR MED13L MED23 MED24 MED31 MEF2C MEN1 MEX3A MGAT1 MIB1 MOK MPHOSPH6 MPP3 MRPL11 MRPL22 MRPL24 MRPL37 MRPL46 MRPL48 MRPS17 MRPS2 MRPS28 MSL1 MTERF4
MTF1 MTG1 MYB NAGLU NBPF15 NCLN NDUFA13 NDUFA5 NDUFAF1 NDUFAF4 NDUFAF7 NDUFB2 NDUFB3 NDUFB9 NDUFC2 NDUFS1 NDUFS3 NDUFS7 NDUFS8 NEUROG3 NFATC3 NFU1 NFYA NISCH NMNAT1
NPAS4 NSD1 NUBPL NUP58 OGA OGDH OR4C16 OR4N2 OXSM P3H4 PA2G4 PAGR1 PAICS PAN3 PDCD6IP PDCL PDSS2 PEX10 PEX19 PEX6 PEX7 PFAS PGP PHF20 PIGH
PIK3CD PITX3 PLEKHG6 PMM2 PNISR POLR1G PRAMEF12 PRCC PRKCZ PSAT1 PSRC1 PTAR1 PTPRU PYGM RAB11A RAC3 RANBP1 RBM12 RBM15 RBM34 RBM4 RBX1 RCOR2 RER1 RFK
RFWD3 RHOA RIC8A RIF1 RITA1 RNASEH2B RPIA RPL13A RPL26L1 RPP25L RPUSD4 SAP130 SBK2 SET SGCE SHMT2 SKAP1 SLC20A1 SLC25A1 SLC25A19 SLC2A1 SLC31A1 SLC35G3 SLC35G6 SLC4A5
SLC4A7 SLC5A3 SLX9 SMARCA4 SMARCA5 SMARCC1 SMARCD1 SMG8 SOS1 SPAG4 SPRING1 SPTSSA SREBF1 SRXN1 SSB STEAP3 STK11 STMN1 SUCLA2 SUDS3 SYNPO2L SYVN1 TAF12 TAF4 TAF6L
TBC1D21 TBL1XR1 TECR TEKT2 TESK1 THAP3 TIE1 TIGD1 TM2D3 TMEM240 TMEM82 TMEM97 TOX4 TP53 TPK1 TRAF2 TRAF3 TRAK1 TRIT1 TRMT10C TRMT6 TRNAU1AP TRUB2 TSSK3 TTC7A
TUBD1 TUFM TVP23C TYMS UAP1 UBAP2L UBE2G2 UBE2J2 UBE2S UBE2T UBE4B UMPS UQCC1 UQCC2 UQCC3 USP1 USP19 VPS26A VPS37C VPS39 VPS45 VPS52 VPS54 VPS72 VPS8
WASHC5 WBP1L WDR48 YIPF2 YTHDF2 ZBTB7A ZC3H13 ZEB2 ZNF133 ZNF174 ZNF283 ZNF335 ZNF593 ZNF629 ZNF658 ZNRD2 ZZZ3
